Organism: Homo sapiens
Source: miEAA, miRTarBase mature

microRNAs (15):
hsa-miR-4699-3p, hsa-miR-4667-3p, hsa-miR-5001-3p, hsa-miR-2276-5p, hsa-miR-6892-3p, hsa-miR-4469, hsa-miR-5586-5p, hsa-miR-6781-3p, hsa-miR-2682-3p, hsa-miR-1236-3p, hsa-miR-642a-5p, hsa-miR-4267, hsa-miR-1470, hsa-miR-3194-3p, hsa-miR-877-3p

microRNA set: SLC35B1
